Disease: Fanconi renotubular syndrome 3
Species: Xenopus laevis
Database: Alliance of Genome Resources disease annotations
Description: A Fanconi syndrome that is characterized by characterized by rickets, impaired growth, glucosuria, generalized aminoaciduria, phosphaturia, metabolic acidosis, and low molecular weight proteinuria and that has material basis in heterozygous mutation in the EHHADH gene on chromosome 3q27.
Identifier: DOID:0080759
Synonyms: EHHADH-RELATED CONDITION; Fanconi syndrome 3; FRTS3
Parent terms: is a autosomal dominant disease; is a Fanconi syndrome
Evidence codes: IEA electronic annotation

Associated genes (1):
- ehhadh.S (enoyl-CoA, hydratase/3-hydroxyacyl CoA dehydrogenase S homeolog): implicated via orthology, IEA based on EHHADH (Hsa)
